MAP kinase kinase activity (GO:0004708)
Homo sapiens, miEAA, GO Annotations indirect mature

microRNAs (591):
hsa-miR-302b-3p, hsa-miR-6853-5p, hsa-miR-4695-3p, hsa-miR-1322, hsa-miR-125b-2-3p, hsa-miR-940, hsa-miR-3692-5p, hsa-miR-6884-5p, hsa-miR-4270, hsa-miR-218-5p, hsa-miR-641, hsa-miR-5693, hsa-miR-2278, hsa-miR-3190-5p, hsa-miR-20a-5p, hsa-miR-5691, hsa-miR-4696, hsa-miR-214-3p, hsa-miR-3183, hsa-miR-6825-5p, hsa-miR-520c-3p, hsa-miR-1914-3p, hsa-miR-15a-3p, hsa-let-7c-5p, hsa-miR-548ak,
hsa-miR-6769b-3p, hsa-miR-3934-5p, hsa-miR-497-5p, hsa-miR-4439, hsa-miR-4482-3p, hsa-miR-490-3p, hsa-miR-3689d, hsa-miR-3934-3p, hsa-miR-21-5p, hsa-miR-6773-3p, hsa-miR-190b-5p, hsa-miR-3151-5p, hsa-miR-6877-5p, hsa-miR-548e-3p, hsa-miR-627-3p, hsa-miR-6758-3p, hsa-miR-6819-3p, hsa-miR-4795-5p, hsa-miR-548j-5p, hsa-miR-3652, hsa-miR-6771-3p, hsa-miR-4505, hsa-miR-7854-3p, hsa-miR-769-5p, hsa-miR-6836-3p,
hsa-miR-302a-5p, hsa-miR-6849-3p, hsa-miR-6780a-5p, hsa-miR-6879-3p, hsa-miR-615-5p, hsa-miR-6851-5p, hsa-miR-205-5p, hsa-miR-520a-3p, hsa-miR-1234-3p, hsa-miR-624-5p, hsa-miR-130b-3p, hsa-miR-423-5p, hsa-miR-541-3p, hsa-miR-548az-3p, hsa-miR-374a-3p, hsa-miR-4284, hsa-miR-548x-3p, hsa-miR-548w, hsa-let-7d-5p, hsa-miR-6731-5p, hsa-miR-8055, hsa-miR-493-3p, hsa-miR-1250-3p, hsa-miR-134-5p, hsa-miR-7155-5p,
hsa-miR-6746-5p, hsa-miR-548i, hsa-miR-4260, hsa-miR-199b-5p, hsa-miR-608, hsa-miR-7106-5p, hsa-miR-635, hsa-miR-423-3p, hsa-miR-6888-5p, hsa-miR-3681-3p, hsa-miR-130a-3p, hsa-miR-454-3p, hsa-miR-145-5p, hsa-miR-573, hsa-miR-3929, hsa-miR-216b-3p, hsa-miR-425-5p, hsa-miR-4739, hsa-miR-574-5p, hsa-miR-1296-3p, hsa-miR-643, hsa-miR-455-3p, hsa-miR-4715-3p, hsa-miR-8085, hsa-miR-106a-3p,
hsa-miR-494-3p, hsa-miR-5589-5p, hsa-miR-887-5p, hsa-miR-4492, hsa-miR-4290, hsa-miR-492, hsa-miR-8084, hsa-miR-889-3p, hsa-miR-6870-5p, hsa-miR-3977, hsa-miR-6081, hsa-miR-4517, hsa-miR-7-5p, hsa-miR-5088-5p, hsa-miR-1909-3p, hsa-miR-6511a-5p, hsa-miR-4801, hsa-miR-193b-5p, hsa-miR-27a-3p, hsa-miR-484, hsa-miR-3919, hsa-miR-6838-5p, hsa-miR-548as-5p, hsa-miR-7846-3p, hsa-miR-520d-3p,
hsa-miR-3164, hsa-miR-6856-5p, hsa-miR-6872-3p, hsa-miR-6516-5p, hsa-miR-619-5p, hsa-miR-98-5p, hsa-miR-149-3p, hsa-miR-6808-5p, hsa-miR-3612, hsa-miR-5590-3p, hsa-miR-651-3p, hsa-miR-654-5p, hsa-miR-6845-5p, hsa-miR-30a-5p, hsa-miR-4789-3p, hsa-miR-889-5p, hsa-miR-548ay-3p, hsa-miR-128-1-5p, hsa-miR-526b-3p, hsa-miR-4500, hsa-miR-4719, hsa-miR-520e-3p, hsa-miR-1208, hsa-miR-335-5p, hsa-miR-640,
hsa-miR-361-5p, hsa-miR-7113-3p, hsa-miR-148b-3p, hsa-miR-4421, hsa-miR-1321, hsa-miR-548a-3p, hsa-miR-3616-5p, hsa-miR-585-5p, hsa-miR-424-5p, hsa-miR-6855-5p, hsa-miR-4458, hsa-miR-30c-5p, hsa-miR-548h-5p, hsa-miR-4685-3p, hsa-miR-19b-3p, hsa-miR-4723-5p, hsa-miR-548aq-3p, hsa-miR-3922-5p, hsa-miR-1266-5p, hsa-miR-642a-5p, hsa-miR-2276-5p, hsa-miR-215-3p, hsa-miR-296-3p, hsa-miR-504-3p, hsa-miR-653-3p,
hsa-miR-6757-3p, hsa-miR-15b-5p, hsa-miR-520h, hsa-miR-548av-3p, hsa-miR-6499-5p, hsa-miR-377-5p, hsa-miR-198, hsa-miR-141-3p, hsa-miR-4757-5p, hsa-miR-7160-5p, hsa-miR-4481, hsa-miR-3158-3p, hsa-miR-500a-5p, hsa-miR-6799-5p, hsa-miR-6778-3p, hsa-miR-7162-3p, hsa-miR-302e, hsa-miR-449a, hsa-miR-302d-3p, hsa-miR-383-3p, hsa-miR-186-3p, hsa-miR-4775, hsa-miR-4469, hsa-miR-625-3p, hsa-miR-3689b-3p,
hsa-miR-6867-3p, hsa-miR-5001-3p, hsa-miR-5003-3p, hsa-miR-1825, hsa-miR-148a-3p, hsa-miR-6887-5p, hsa-miR-548l, hsa-miR-3650, hsa-miR-4735-5p, hsa-miR-3152-3p, hsa-miR-4484, hsa-miR-24-3p, hsa-miR-5572, hsa-miR-3064-3p, hsa-miR-6831-3p, hsa-miR-6506-5p, hsa-miR-548au-5p, hsa-miR-3124-3p, hsa-miR-1273h-5p, hsa-miR-6834-5p, hsa-miR-1972, hsa-miR-3155b, hsa-miR-4295, hsa-miR-455-5p, hsa-miR-4455,
hsa-miR-548ad-5p, hsa-miR-4524a-3p, hsa-miR-3672, hsa-miR-101-3p, hsa-miR-6760-5p, hsa-miR-3927-3p, hsa-miR-3118, hsa-let-7e-5p, hsa-miR-2116-3p, hsa-miR-4635, hsa-miR-548av-5p, hsa-miR-3666, hsa-miR-411-5p, hsa-miR-6734-5p, hsa-miR-6744-3p, hsa-miR-4683, hsa-miR-6883-5p, hsa-miR-6818-3p, hsa-miR-6812-5p, hsa-miR-4768-3p, hsa-miR-3689c, hsa-miR-4753-5p, hsa-miR-199a-3p, hsa-miR-512-3p, hsa-miR-3137,
hsa-miR-922, hsa-miR-1272, hsa-miR-3122, hsa-miR-1910-3p, hsa-miR-6805-3p, hsa-miR-6758-5p, hsa-miR-7109-3p, hsa-miR-6134, hsa-miR-143-3p, hsa-miR-1267, hsa-miR-519d-3p, hsa-miR-6783-5p, hsa-miR-4786-5p, hsa-miR-548aj-3p, hsa-miR-6864-3p, hsa-miR-579-3p, hsa-miR-499a-5p, hsa-miR-138-5p, hsa-miR-548at-3p, hsa-miR-7-1-3p, hsa-miR-3119, hsa-miR-216a-3p, hsa-miR-122-5p, hsa-miR-5699-3p, hsa-miR-370-3p,
hsa-miR-4742-3p, hsa-miR-6855-3p, hsa-miR-8063, hsa-miR-485-5p, hsa-miR-544a, hsa-miR-4252, hsa-miR-4430, hsa-miR-367-5p, hsa-miR-25-5p, hsa-miR-548ae-3p, hsa-miR-2861, hsa-miR-6757-5p, hsa-miR-548d-5p, hsa-miR-3170, hsa-miR-450a-2-3p, hsa-miR-4693-5p, hsa-miR-4651, hsa-miR-4698, hsa-miR-1827, hsa-miR-1287-5p, hsa-miR-29b-3p, hsa-miR-4279, hsa-miR-451b, hsa-miR-301a-3p, hsa-miR-2467-3p,
hsa-miR-4423-5p, hsa-miR-593-3p, hsa-miR-6893-3p, hsa-miR-527, hsa-miR-302a-3p, hsa-miR-653-5p, hsa-miR-4509, hsa-miR-20b-5p, hsa-miR-6499-3p, hsa-miR-4524b-3p, hsa-miR-548ap-3p, hsa-miR-6857-3p, hsa-miR-372-3p, hsa-miR-7159-3p, hsa-miR-4478, hsa-miR-4490, hsa-miR-195-5p, hsa-miR-4789-5p, hsa-miR-4712-3p, hsa-miR-4441, hsa-miR-7107-5p, hsa-miR-6785-5p, hsa-miR-6867-5p, hsa-miR-658, hsa-miR-3194-3p,
hsa-miR-6820-3p, hsa-miR-590-3p, hsa-miR-4680-5p, hsa-miR-28-5p, hsa-miR-450a-1-3p, hsa-miR-30c-2-3p, hsa-miR-4311, hsa-miR-448, hsa-miR-1304-5p, hsa-miR-6086, hsa-miR-603, hsa-miR-6859-5p, hsa-miR-150-5p, hsa-miR-4452, hsa-miR-4513, hsa-miR-6877-3p, hsa-miR-6831-5p, hsa-miR-125b-5p, hsa-miR-525-5p, hsa-miR-155-5p, hsa-miR-6804-5p, hsa-miR-5094, hsa-miR-6893-5p, hsa-miR-6738-3p, hsa-miR-3149,
hsa-miR-377-3p, hsa-miR-384, hsa-miR-196b-3p, hsa-miR-4650-5p, hsa-miR-125a-3p, hsa-miR-548ae-5p, hsa-miR-767-5p, hsa-miR-548y, hsa-miR-378a-5p, hsa-miR-1248, hsa-miR-3685, hsa-miR-342-5p, hsa-miR-4518, hsa-miR-4762-5p, hsa-miR-3913-5p, hsa-miR-10a-5p, hsa-miR-4774-3p, hsa-miR-7977, hsa-miR-548am-3p, hsa-miR-3619-5p, hsa-miR-6781-3p, hsa-miR-3133, hsa-miR-6769a-5p, hsa-miR-15a-5p, hsa-miR-6798-5p,
hsa-miR-4446-3p, hsa-miR-128-3p, hsa-miR-664b-3p, hsa-miR-6781-5p, hsa-miR-548f-3p, hsa-miR-5587-5p, hsa-miR-6814-5p, hsa-miR-373-3p, hsa-miR-8054, hsa-miR-548a-5p, hsa-miR-34a-5p, hsa-miR-3135b, hsa-miR-548ay-5p, hsa-miR-142-5p, hsa-miR-6769b-5p, hsa-miR-6089, hsa-miR-548t-3p, hsa-miR-548b-3p, hsa-miR-615-3p, hsa-miR-6890-5p, hsa-miR-548k, hsa-miR-125b-1-3p, hsa-miR-1237-3p, hsa-miR-4512, hsa-miR-548ar-5p,
hsa-miR-4498, hsa-miR-3910, hsa-miR-650, hsa-miR-548as-3p, hsa-miR-500b-3p, hsa-miR-6769a-3p, hsa-miR-665, hsa-miR-1182, hsa-miR-6510-5p, hsa-miR-1178-5p, hsa-miR-548aa, hsa-miR-34c-5p, hsa-miR-5194, hsa-miR-6754-5p, hsa-miR-6732-5p, hsa-miR-520a-5p, hsa-miR-518a-5p, hsa-miR-204-5p, hsa-miR-6077, hsa-miR-2682-3p, hsa-miR-93-5p, hsa-miR-1226-5p, hsa-miR-5002-5p, hsa-miR-181b-5p, hsa-miR-199a-5p,
hsa-miR-6788-5p, hsa-miR-7856-5p, hsa-miR-3125, hsa-miR-548an, hsa-miR-4728-5p, hsa-miR-190a-5p, hsa-miR-5571-3p, hsa-miR-4294, hsa-miR-548aw, hsa-miR-559, hsa-miR-4763-3p, hsa-miR-30b-3p, hsa-miR-106a-5p, hsa-miR-125a-5p, hsa-miR-6501-5p, hsa-miR-532-3p, hsa-let-7b-5p, hsa-miR-17-5p, hsa-miR-6722-3p, hsa-miR-4287, hsa-miR-761, hsa-miR-301b-3p, hsa-miR-224-5p, hsa-miR-668-3p, hsa-miR-519e-5p,
hsa-miR-5696, hsa-miR-675-5p, hsa-miR-506-3p, hsa-miR-520g-3p, hsa-miR-3689a-3p, hsa-miR-3649, hsa-miR-129-5p, hsa-miR-181a-5p, hsa-miR-5787, hsa-miR-211-5p, hsa-miR-4454, hsa-miR-6747-5p, hsa-miR-3155a, hsa-miR-4745-5p, hsa-miR-335-3p, hsa-miR-6842-3p, hsa-miR-181a-2-3p, hsa-miR-6829-3p, hsa-miR-6807-5p, hsa-miR-582-5p, hsa-miR-4299, hsa-miR-4257, hsa-miR-602, hsa-let-7a-5p, hsa-miR-548ar-3p,
hsa-let-7f-5p, hsa-miR-7111-5p, hsa-miR-208b-3p, hsa-miR-6895-3p, hsa-miR-92a-2-5p, hsa-miR-6513-5p, hsa-miR-3617-5p, hsa-miR-4731-3p, hsa-miR-1228-5p, hsa-miR-515-5p, hsa-miR-3926, hsa-miR-4756-5p, hsa-miR-34b-3p, hsa-miR-93-3p, hsa-miR-8080, hsa-miR-1227-5p, hsa-miR-3152-5p, hsa-miR-548o-5p, hsa-miR-3925-5p, hsa-miR-548ab, hsa-miR-6738-5p, hsa-miR-3178, hsa-let-7g-5p, hsa-miR-5001-5p, hsa-miR-4731-5p,
hsa-miR-205-3p, hsa-miR-128-2-5p, hsa-miR-548am-5p, hsa-miR-4793-3p, hsa-miR-4781-3p, hsa-miR-6795-5p, hsa-miR-5089-5p, hsa-miR-3139, hsa-miR-4743-5p, hsa-miR-188-5p, hsa-miR-548ah-3p, hsa-miR-708-5p, hsa-miR-744-5p, hsa-miR-6742-5p, hsa-miR-302c-3p, hsa-miR-520b-3p, hsa-miR-6832-5p, hsa-miR-6791-3p, hsa-miR-548j-3p, hsa-miR-1207-5p, hsa-miR-124-3p, hsa-miR-30c-1-3p, hsa-miR-548aq-5p, hsa-miR-339-5p, hsa-miR-8485,
hsa-miR-6754-3p, hsa-miR-6760-3p, hsa-miR-764, hsa-miR-3928-3p, hsa-miR-6759-3p, hsa-miR-5698, hsa-miR-3184-5p, hsa-miR-6732-3p, hsa-miR-152-3p, hsa-miR-4713-5p, hsa-miR-548c-5p, hsa-miR-6507-5p, hsa-let-7i-5p, hsa-miR-200a-3p, hsa-miR-1305, hsa-miR-1324, hsa-miR-371b-3p, hsa-miR-6737-5p, hsa-miR-208a-3p, hsa-miR-873-3p, hsa-miR-6819-5p, hsa-miR-153-5p, hsa-miR-1247-5p, hsa-miR-6892-3p, hsa-miR-762,
hsa-miR-4456, hsa-miR-7-2-3p, hsa-miR-1183, hsa-miR-16-5p, hsa-miR-3074-3p, hsa-miR-548ap-5p, hsa-miR-548bb-5p, hsa-miR-106b-5p, hsa-miR-513b-5p, hsa-miR-19a-3p, hsa-miR-548s, hsa-miR-4723-3p, hsa-miR-6762-5p, hsa-miR-548b-5p, hsa-miR-3674, hsa-miR-744-3p, hsa-miR-4684-5p, hsa-miR-10b-5p, hsa-miR-6774-5p, hsa-miR-3130-3p, hsa-miR-330-3p, hsa-miR-7152-3p, hsa-miR-548e-5p, hsa-miR-4466, hsa-miR-3136-5p,
hsa-miR-6768-3p, hsa-miR-3166, hsa-miR-4711-5p, hsa-miR-6779-5p, hsa-miR-629-3p, hsa-miR-5197-3p, hsa-miR-3613-3p, hsa-miR-191-5p, hsa-miR-4732-5p, hsa-miR-221-3p, hsa-miR-6771-5p, hsa-miR-4451, hsa-miR-3916, hsa-miR-6873-5p, hsa-miR-6868-3p, hsa-miR-4664-5p
